Transcription factor: ZNF652 (zinc finger protein 652)
Species: Homo sapiens
Database: ChEA3 tissue library, lung
Content: genes co-expressed with the factor in samples of this tissue

Co-expressed genes (300):
GPATCH2, LRRC37A, DCUN1D3, EFR3B, GPR85, FGF8, HMGN1P14, RP11-43P5.1, SULT1A1, RP11-113I24.1, MYOG, FMR1, BCDIN3D, SCUBE1, ZNF333, FGF18, RP11-93O17.2, MTHFD2P1, SLC30A7, TIAL1, RP5-994D16.11, KLLN, ACVR2A, SYT14, ERCC4,
ACVR2B, TNFRSF13C, FBXL17, PDGFA, FAM110B, ZNF100, KIAA1210, RPGRIP1, AC073055.2, GRM3, KCNJ3, PAX5, WNT3, ADNP, PCDHB1, ZNF268, RNASEH2B, CHST5, CCNC, GPR35, CNKSR2, RP11-354K4.1, CELF4, ZNF578, CACNG2,
SUZ12P1, PAK3, BAG4, USF1, PGBD4, TRIM72, ANKS1B, FAM234B, SDC3, SENP2, CNR2, RP11-473P24.2, GPLD1, TOX4, CPEB1, PTGIR, DPP6, DR1, MYO9A, ZNF546, PCNX2, DAW1, LLNLF-187D8.1, PPARA, TTC39C,
CYCSP35, ZSWIM1, SLC4A1, NHLRC2, AL513523.1, AL513523.2, AHDC1, RP11-334E6.2, EMX2, PPM1N, TRIM41, CTD-2369P2.10, NMD3, ARID3A, KANK1, MIA2, SERAC1, RSRC1, ABC7-42418200C9.1, MARVELD3, TIMM50, NLGN3, ATP7A, TRPM4, UBTFL9,
PRCP, FADS3, ADH6, HAUS5, MON1B, AC083899.1, ZNF70, ZNF66, USP49, NEUROD1, BTBD9, MARVELD2, SLC25A48, GRIN2A, RP11-451G4.2, SLC2A4, ENPP1, PPIL6, RP11-503N18.5, RPS3AP46, RREB1, PDE11A, U2AF1L4, NTNG1, ZNF570,
KLHL30, DNASE1, SLC60A2P1, ICA1L, RAD54L2, RALYL, PRLHR, AC091493.1, PCDH9, DENND4A, TNRC6B, PARD6B, OSBPL6, CTSLP2, RAD52, TRIM45, OR5H1, TRIM38, SLC26A4, ELAVL3, AMER3, ANKRD13D, GCM1, FAM76A, MDGA2,
NR6A1, MIGA1, DPF3, AC000367.1, C10orf67, PLEKHA3, RNF150, KXD1, ZNF280B, ZBTB20, BROX, DAAM1, BAP1, THRB, PIAS2, SPATA17, ARIH1, ARHGAP44, RHD, SHOX, ASAP1, CELF5, NOX4, KLF2P4, CDKL1,
OR4A4P, VDAC1P8, C1DP3, CDKAL1, SLC17A8, AC073072.6, OPRK1, FAM184B, ZNF483, SRGAP2B, RP4-569D19.5, KBTBD7, PCDHGB6, RAB30, CD47, NKX3-1, ZNF26, ALG14, RAD51C, GCNT4, PIGX, PLCE1, SFI1, LPIN3, RBMXL3,
GDPGP1, CAMK2B, PER2, CADPS, PDYN, INTS6, CT47A12, BPNT1, ROR1, ZNF284, LRRC4C, SRCIN1, RESP18, CICP11, STXBP4, EBF1, OR10J5, NIFKP4, SAMD12, OTUD7B, AC068042.1, SEC63P2, GABBR2, ZDHHC2, RP11-54P19.1,
MS4A2, ZNF527, FBXO48, ABC9-43961700F1.1, MAPKBP1, RBM23, H2BC26, REXO1L5P, KRTAP6-3, CT55, ATP1B2, METTL16, RPS2P45, AP1M1, MOGAT3, ZNHIT1, OSBPL9P4, RSKR, CICP20, MTHFD2P6, AGGF1P7, AC000362.1, ZNF320, OR4E1, KIN,
ZNF299P, RAB2B, KIF3B, HSP90AB7P, RP11-613E4.5, LRIT1, WIPF3, SPATA31D5P, VAMP2, TCEANC, LTB4R, RBM22P2, SLC41A2, MEMO1, FOXB1, DCLRE1C, MTND1P31, CACNA1A, ZNF778, MIR1915HG, NOS1AP, MYH7B, GPALPP1, TRIM59, RPSAP34,
HINT3, FGF12, LMO3, MIMS1, LYPD4, SYCP3, ZNF286B, TCEANC2, SHROOM1, ASNSP3, TRIM33, CSF2RA, SPATA4, REXO1L3P, RP11-614F17.1, SLITRK1, SLC35G3, TWIST1, ANKS4B, COL19A1, PCDHGA10, PPP1R26P4, RP11-321E2.2, GDAP2, TTLL5
